GO term: decanoate-CoA ligase activity
Species: Arabidopsis thaliana
Database: Gene Ontology annotations
Description: Catalysis of the reaction: ATP + decanoate + CoA = AMP + diphosphate + decanoyl-CoA.
Identifier: GO:0102391
Parent terms: is a medium-chain fatty acid-CoA ligase activity
Aspect: molecular function
Evidence codes: EXP inferred from experiment; IEA electronic annotation

Genes annotated directly (3):
- AT5G63380 (AMP-dependent synthetase and ligase family protein): enables, EXP PMID:18267944; IEA
- LACS7 (long-chain acyl-CoA synthetase 7): enables, EXP PMID:12366803; IEA
- OPCL1 (OPC-8:0 CoA ligase1): enables, EXP PMID:18267944; IEA
